Organism: Homo sapiens
Source: Harmonizome dataset TargetScan Predicted Nonconserved microRNA Targets
Set type: microRNA
Association: target gene-microRNA associations predicted using nonconserved miRNA seed sequences
Measurement: association by computational motif search

Genes (246):
BFAR, GH2, SH2D1A, DIS3L, TMEM14EP, DKK3, RABGGTB, OR2H1, GH1, CRH, SMIM9, HYAL4, RBM44, IL13, ATP6V1C1, SHISA3, APRG1, MMP13, FIGN, MMP8, PLA2G4A, IL36B, FZD6, DCAF8L1, PARP1,
CERS6, TMEM161B, TSLP, ELMOD3, GABRA3, KDM6A, C1orf141, SLC25A37, PSMC2, TSPAN3, DPY19L4, HFM1, GAD1, FGA, PCDHB4, PSMC6, EEF1E1, PDZD8, ZNF528, VGLL3, CMSS1, CEBPE, PSMA1, ZNF185, SLC22A10,
QTMAN, CRYZL1, HNF1B, PCED1B, MED21, KLRC1, GTF2H1, KLRC2, NEB, TMSB15A, GOLGA4, PSMA8, SPAG1, ZNF215, RAB9A, AKTIP, CHD9, MYF6, OIP5, LRP11, IL15, PRPSAP1, CEP57L1, MT1A, DNAAF5,
SEC23A, KCNJ16, TAF7, ENC1, DNAJB9, PRKCB, DEPDC4, DCK, PABIR3, MS4A10, FBXO42, LPAR1, EIF2S3, ELMO1, FKBP9, ISCU, AKT1, RBPMS, MYOZ2, KCTD21, HBP1, IL9, CD47, AZIN1, COL11A1,
PIGY, SYNC, SNTB2, BTF3L4, ZNF300, OSBPL1A, SET, PEX5L, CBLB, ZFAND1, PDGFC, AFF1, ZNF277, CYP4F11, PPFIA1, ATPSCKMT, SMAD2, RTCB, MIR205HG, NUTM2D, CD1C, ARL6IP6, EHD1, TM9SF1, TASP1,
PCDHGA4, ZCCHC9, ERO1A, GDA, SNAP23, SNRPF, GORAB, ZNF439, DYNC2LI1, RLIG1, UBE2W, PCK1, TMBIM1, RPF1, SC5D, DMRT2, VAMP7, UPK3B, CRTC3, FRMD4B, RAB11FIP5, WDR35, PTPRR, DTHD1, LYPLAL1,
ZC3H14, QSER1, LYPD5, CAP2, CAAP1, ABCG2, COX11, H3-3B, EMCN, RNF183, PGK2, PSG11, SCCPDH, ANTXR1, OCLN, CIAO1, F2R, GNPAT, RMDN3, ZNF670, ZNF81, PWWP2A, VPS54, DMRT1, GSTM2,
TRAM1, TMA16, VEPH1, PANK1, KCTD14, GRAMD1C, PDLIM5, TNS4, CALHM5, SHROOM4, IER5L, RUFY2, LIG4, CNGB1, ENPP2, CRIM1, DOCK4, RFLNB, KRIT1, USP49, GALNT13, KRABD4, ELOVL4, RFC3, ERGIC1,
KCNJ3, USP38, SPIN3, DSCC1, PRMT2, RIC1, COPS3, AP5B1, HJURP, DPM1, SIK3, LOXL4, DFFA, PDXDC1, ICA1L, PTGER4, RHOBTB3, ERBIN, COL5A2, ADAMTSL3, VPS37B, OLFML2A, KLHDC7A, ALDH3A2, DNAJB1,
CHRNA5, ACADSB, DMBX1, AFG2A, PHF14, AGTR1, FAM111A, CD84, PDK3, RBM3, CCDC174, FBXO9, VPS13B, CHD2, RAD51, MAP3K9, FAT4, PAX6, SEPTIN8, CTBP2, RELL1

Set: hsa-miR-891b
Link: http://www.targetscan.org/cgi-bin/targetscan/vert_70/targetscan.cgi?mirg=hsa-miR-891b
